Organism: Rattus norvegicus
Source: Rat Genome Database disease ontology annotations
Evidence codes: IEP expression pattern

Genes annotated directly (1):
- Fn1 (fibronectin 1): IEP PMID:19097859

Disease: submandibular gland disease
Diseases involving the SUBMANDIBULAR GLAND.
Identifier: DOID:12897
Synonyms: submandibular gland diseases
Parent terms: is a salivary gland disease
